Gene list: MPEP TTD 00009403
Species: Homo sapiens
Database: Enrichr library DSigDB
Set type: genes related to a drug: targets, kinase assay hits, perturbation signatures and literature links
Resource: http://tanlab.ucdenver.edu/DSigDB/DSigDBv1.0/

Genes (16):
EHMT2 NPC1 SMN2 GRM1 PRKN CYP1A2 PKM ATAD5 KDM4E RAB9A CYP2C19 TP53 SMN1 CYP2C9 THPO TDP1
